Organism: Mus musculus
Source: Gene Ontology annotations
Aspect: biological process
Evidence codes: ISO sequence orthology

Genes annotated directly (1):
- Ighe (Immunoglobulin heavy constant epsilon): involved in, ISO

Further genes annotated to more specific terms (1):
- Bach2 (BTB and CNC homology, basic leucine zipper transcription factor 2)

GO term: primary adaptive immune response
An adaptive immune response against an antigen not previously encountered by immune system.
Identifier: GO:0090720
Parent terms: is a adaptive immune response
Child terms with annotated genes: primary adaptive immune response involving T cells and B cells (1)
